Organism: Mus musculus
Source: TFLink, small-scale evidence

Targets (1):
- Maoa (monoamine oxidase A): inferred by curator [TRRUST]; PMID 29087512, 18439826

Transcription factor: Npas2 (neuronal PAS domain protein 2)
